Organism: Canis lupus familiaris
Source: Gene Ontology annotations
Aspect: molecular function
Evidence codes: IBA biological aspect of ancestor; IEA electronic annotation

Genes annotated directly (3):
- BSND (barttin CLCNK type accessory subunit beta): enables, IBA; IEA
- CLCN2: enables, IEA
- NHERF1 (NHERF family PDZ scaffold protein 1): enables, IEA

Further genes annotated to more specific terms (2):
ANO9, CFTR

GO term: chloride channel regulator activity
Binds to and modulates the activity of a chloride channel.
Identifier: GO:0017081
Parent terms: is a ion channel regulator activity
Child terms with annotated genes: chloride channel inhibitor activity (2)
